# enzyme-directed rRNA pseudouridine synthesis

Organism: Candida albicans SC5314
Source: Gene Ontology annotations
Aspect: biological process
Evidence codes: IBA biological aspect of ancestor

The intramolecular conversion of uridine to pseudouridine during ribosome biogenesis where the enzyme specifies the site that becomes pseudouridylated without using a guide RNA.

Genes annotated directly (3):
- CAALFM_C406950WA (pseudouridine synthase): involved in, IBA
- CAALFM_C107570CA (uncharacterized protein): involved in, IBA
- RIB2: involved in, IBA

Identifier: GO:0000455
Parent terms: is a rRNA pseudouridine synthesis
